Organism: Homo sapiens
Source: Gene Ontology annotations
Aspect: biological process
Evidence codes: IDA direct assay

Genes annotated directly (7):
- DCTN1 (dynactin subunit 1): involved in, IDA (part of cholesterol homeostasis) PMID:19564404
- GRAMD1B (GRAM domain containing 1B): involved in, IDA PMID:31537798
- NPC1 (NPC intracellular cholesterol transporter 1): involved in, IDA PMID:18772377
- NPC2 (NPC intracellular cholesterol transporter 2): involved in, IDA PMID:18772377
- OSBPL1A (oxysterol binding protein like 1A): involved in, IDA (part of cholesterol homeostasis) PMID:19564404
- RAB7A (RAB7A, member RAS oncogene family): involved in, IDA (part of cholesterol homeostasis) PMID:19564404
- RILP (Rab interacting lysosomal protein): involved in, IDA (part of cholesterol homeostasis) PMID:19564404

GO term: lysosome to ER cholesterol transport
The directed movement of cholesterol, cholest-5-en-3-beta-ol, or cholesterol-containing compounds, from the lysosome to the endoplasmic reticulum.
Identifier: GO:0090120
Synonyms: lysosome to endoplasmic reticulum cholesterol transport
Parent terms: is a lysosomal transport; is a vesicle-mediated transport; is a intracellular cholesterol transport
